Transcription factor: MYF5 (myogenic factor 5)
Species: Homo sapiens
Database: ChEA3 tissue library, fibroblast
Content: genes co-expressed with the factor in samples of this tissue

Co-expressed genes (300):
TRAV5, CXCL9, RP11-373A6.1, RP11-101K23.1, GBP5, MTND3P10, CCR1, AC092601.1, KRTAP21-4P, C4B, IGKV1OR22-1, XIRP1, IGHVIII-13-1, AC068287.1, LCP2, IGHVII-31-1, C4A, PAX7, SLAMF8, NTAN1P3, TGFB3, TRAV12-3, PI15, NDUFB9P3, SLC16A14P1,
ENPEP, UBD, OR2I1, COX6CP17, TOMM20P2, GUCY1A1, KCTD10P1, RP11-697G4.4, AC112220.2, SPARCL1, PRF1, RP4-710L4.2, POU2AF2, NOD2, HLA-DRB4, RPL9P15, MRPS18BP1, TP53TG3HP, RP4-771M4.2, TNN, CD24P2, RP3-422G23.4, TEX101, DTX1, IGKV1D-13,
HEY2, SERPING1, IGHV5-51, CASKP1, AC010184.1, XXBAC-BPG181B23.6, KIF18BP1, CCKAR, TAS2R7, COL6A5, GARIN4, XXBAC-BPG116M5.17, NFATC2, CX3CL1, RBMY2HP, PTGDR, CTC-436K13.4, IGKV1OR2-118, IRF8, TPPP3, MTCO1P9, FZD10, FOSB, PAGE4, MARK2P6,
ALOX15P2, FMOD, AC002542.2, GH1, C11orf96, OBP2A, COL6A6, FCER1G, F13A1, GBP2, TRAJ17, GPHB5, SPRR2C, CHRDL2, CTB-179I1.3, GRM8, BARX1, NR4A3, SLC25A15P4, AC009121.1, SH2D2A, HOXC12, REPS2, IDO1, RP11-47G11.2,
ANTXRLP1, CFAP53P1, RP5-892F13.2, CCR5, RP3-354N19.1, OR10G3, RASD1, HIGD1AP15, EPSTI1, PTPRE, RP1-57E3.1, MTCO1P20, STUM, RP11-583F24.5, BMP8A, COL10A1, KCNK16, ADAMTS4, GGT5, EDN3, ATF3, USP24P1, ZFHX3, RP11-414H17.2, JCHAINP1,
CSTP1, MRGPRD, AC074338.5, RPL5P16, DSG4, LGALS9, RP11-351O1.3, FMO1, AC103563.2, GUCY1B1, PCDH19, OR52J3, HEYL, LALBA, RP11-129I12.3, CXCL10, GEM, NCF4, BMP8B, KIAA1217, GBP4, RP11-44N21.2, OLFML2B, CXCL11, AFAP1L2,
AC006960.5, TNFAIP3, ZIC5, HLA-F, TYMP, CSRNP1, OR1L6, CHST15, TNFRSF21, RNF148, MMP11, AC013286.1, AC079325.6, TSPAN7, IGKV1-39, EGR3, MTUS1, TPBGL, SCT, GBP1, ATP6V1G1P6, GOLM1, BHLHE40, RP11-359P18.6, PLXDC1,
NR4A1, AC000374.1, KIAA0040, TSPAN11, SUPT4H1P1, PER1, TRAJ61, DLL1, OPN1LW, LDLRAD4, ODF1, THBS4, BST2, OR51A9P, TNFSF10, APOL1, JUN, OR5BE1P, FAM90A8, SLC15A5, DBX2, CH17-224D4.1, CD74, IGLV3-1, OR52Y1P,
CD1C, RP11-597M17.3, PRDM1, ASPN, CIMAP1B, CTD-2146O16.1, DYNLL1P6, IGHV3-21, ZFP36, DCLK3, OR6C64P, LEF1, GSG1L, POU3F3, CXCL13, CXXC4, KDM6B, C4B_2, RP11-368M16.7, OR5C1, C1GALT1P3, PMM2P1, RP11-466P24.5, FAM90A16, FGD5,
IGLV1-44, NKD2, SETP17, PNRC1, ANO1, CH507-42P11.8, RP5-1166A24.1, RNF144A, COX6CP7, OR4D8P, AL356806.3, SOCS3, GZMB, SPACA1, HTRA3, ARRDC2, TDO2, IGLV3-25, PFKFB3, RP3-465N24.5, C2, EDNRA, CTSS, CXCR3, DLEC1P1,
AEBP1, TRBV7-6, FOXB2, CST1, RP5-1128N12.2, CYP7B1, IGLV2-11, NRARP, GOT2P1, NOTUM, SLC24A2, CYSLTR2, OR2F1, TBATA, KCNN3, ASCL4, VCAM1, ANGPTL2, HSPA7, SPON1, RP11-1094M14.8, AC012362.3, SASH3, PLXDC2, ECM2,
CALHM6, CPXM1, BTNL3, CXCL2, TAMALIN, ZFP92, TDRD10, ARC, HPRT1P3, TPRX1P1, RP3-358H7.1, IL10RA, CEBPB, ISM1, DISP2, EGFL6, IRF1, SNX10, NFATC1, IGKV1D-37, CDH16, GSC, CST7, COL23A1, RORA
